Organism: Danio rerio
Source: Gene Ontology annotations
Aspect: biological process
Evidence codes: ISS sequence or structural similarity

Genes annotated directly (1):
- rabl3 (RAB, member of RAS oncogene family-like 3): involved in, ISS

GO term: regulation of protein lipidation
Any process that modulates the frequency, rate or extent of protein lipidation.
Identifier: GO:1903059
Synonyms: regulation of lipid:protein modification; regulation of protein amino acid lipidation
Parent terms: is a regulation of macromolecule biosynthetic process; is a regulation of protein modification process; is a regulation of lipoprotein metabolic process
Regulates: regulates protein lipidation
